NAGK
Homo sapiens, Harmonizome dataset Pathway Commons Protein-Protein Interactions

N-acetylglucosamine kinase. This gene encodes a member of the N-acetylhexosamine kinase family. The encoded protein catalyzes the conversion of N-acetyl-D-glucosamine to N-acetyl-D-glucosamine 6-phosphate, and is the major mammalian enzyme which recovers amino sugars. [provided by RefSeq, Nov 2011] (NCBI Entrez Gene Database, 55577)

Link: http://www.ncbi.nlm.nih.gov/gene/55577
Set type: interacting protein
Association: protein-protein associations from low-throughput or high-throughput protein-protein interaction data
Measurement: association by data aggregation

Genes (46):
LDHA, NAA38, PKM, LDHAL6B, CCDC158, NRF1, BCCIP, DYNC1I1, UBC, LNX1, GCLM, MTHFD2, AURKB, DACH1, GDA, E2F1, CEP43, TNNT1, GNAI2, LACTB2, WDR1, TAF1, SMAD2, WDR82, SMS,
GNPNAT1, PPHLN1, SF3B3, STK16, DDX39A, CHORDC1, CDK1, HSPD1, TES, C11orf58, SPRED1, SYNE4, PLPBP, SCRN1, HNF4A, LENG1, SORD, KYNU, MAX, SMAD9, DCP2
